NADH dehydrogenase (ubiquinone) activity
Candida albicans SC5314, Gene Ontology annotations

Catalysis of the reaction: NADH + ubiquinone + 5 H+(in) = NAD+ + ubiquinol + 4 H+(out).

Identifier: GO:0008137
Synonyms: ubiquinone reductase activity
Parent terms: is a NADH dehydrogenase activity; is a electron transfer activity; is a proton transmembrane transporter activity; is a oxidoreduction-driven active transmembrane transporter activity; is a oxidoreductase activity, acting on NAD(P)H, quinone or similar compound as acceptor; is a active monoatomic ion transmembrane transporter activity
Aspect: molecular function
Evidence codes: IBA biological aspect of ancestor; IEA electronic annotation; ISS sequence or structural similarity; NAS non-traceable author statement

Genes annotated directly (12):
- NUC2 (Nuc2p): contributes to, IBA
- NDH51 (Ndh51p): enables, ISS PMID:12081465; IEA
- NAD4L (NADH dehydrogenase subunit 4L): enables, ISS PMID:15449175
- FESUR1 (Fesur1p): enables, NAS PMID:15470236; IEA; IBA
- NAD6 (NADH dehydrogenase subunit 6): enables, IEA; ISS PMID:15449175
- ALI1 (Ali1p): enables, IEA
- NAD2 (NADH dehydrogenase subunit 2): enables, ISS PMID:15449175 | contributes to, IBA
- NAD1 (NADH dehydrogenase subunit 1): enables, ISS PMID:15449175
- NAD4 (NADH dehydrogenase subunit 4): enables, IEA; ISS PMID:15449175
- NAD5 (NADH dehydrogenase subunit 5): enables, IEA; ISS PMID:15449175
- NAD3 (NADH dehydrogenase subunit 3): enables, IEA; ISS PMID:15449175; IBA
- CAALFM_CR10140WA (uncharacterized protein): enables, IEA
